# methionyl-tRNA formyltransferase activity

Organism: Canis lupus familiaris
Source: Gene Ontology annotations
Aspect: molecular function
Evidence codes: IBA biological aspect of ancestor; IEA electronic annotation

Catalysis of the reaction: 10-formyltetrahydrofolate + L-methionyl-tRNA + H2O = tetrahydrofolate + N-formylmethionyl-tRNA.

Genes annotated directly (1):
- MTFMT (mitochondrial methionyl-tRNA formyltransferase): enables, IEA; IBA

Identifier: GO:0004479
Parent terms: is a hydroxymethyl-, formyl- and related transferase activity; is a catalytic activity, acting on a tRNA
